# Osteomalacia

Organism: Homo sapiens
Source: DisGeNET, all sources
Class: Disease or Syndrome

Score 0.1 to 0.3 (3):
PHEX, FGF23, PTCHD1-AS

Score below 0.1, mostly text-mined (28):
- VDR (vitamin D receptor)
- DMP1 (dentin matrix acidic phosphoprotein 1)
- PTH (parathyroid hormone)
- RAPGEF5 (Rap guanine nucleotide exchange factor 5)
- MEPE (matrix extracellular phosphoglycoprotein)
- FGFR1 (fibroblast growth factor receptor 1)
- AVPR2 (arginine vasopressin receptor 2)
- BGLAP (bone gamma-carboxyglutamate protein)
- CEACAM1 (CEA cell adhesion molecule 1)
- CYP24A1 (cytochrome P450 family 24 subfamily A member 1)
- FGF7 (fibroblast growth factor 7)
- GNAS (GNAS complex locus)
- IGSF3 (immunoglobulin superfamily member 3)
- LRP2 (LDL receptor related protein 2)
- ENPP1 (ectonucleotide pyrophosphatase/phosphodiesterase 1)
- SFRP4 (secreted frizzled related protein 4)
- SLC16A1 (solute carrier family 16 member 1)
- SPP1 (secreted phosphoprotein 1)
- SST (somatostatin)
- TGFB1 (transforming growth factor beta 1)
- TNFSF11 (TNF superfamily member 11)
- RGN (regucalcin)
- MCAT (malonyl-CoA-acyl carrier protein transacylase)
- SOST (sclerostin)
- FAM20C (FAM20C golgi associated secretory pathway kinase)
- MCPH1 (microcephalin 1)
- RHBDF2 (rhomboid 5 homolog 2)
- PHOSPHO1 (phosphoethanolamine/phosphocholine phosphatase 1)

UMLS: C0029442
